# ZNF189 (zinc finger protein 189)

Organism: Homo sapiens
Source: ChEA3 tissue library, lung
Content: genes co-expressed with the factor in samples of this tissue

Co-expressed genes (300):
NINL, PLEKHH2, KIDINS220, ZC3H11A, ZDHHC17, AKAP11, AFF4, MPDZ, CASD1, DYRK1A, MED13, USP34, SENP6, PYGO1, CPSF6, TIA1, GOLGB1, WDFY3, ARHGAP12, VPS13A, DST, YTHDC2, MED13L, UBR3, BTAF1,
DDX17, ANKRD50, PIK3C2A, KAT6A, NF1, TOP2B, ECPAS, DMXL1, PUM2, ARFIP1, NUFIP2, OGT, ZMYM4, NFAT5, ZFYVE16, RABGAP1, CCNT2, WDR11, BIRC6, CAMSAP2, WASHC4, ZNF510, SLK, DYNC1LI2, ATG2B,
PIKFYVE, GTF2I, CEP290, CTPS2, DENND11, VPS13C, RANBP2, RBM26, MTUS1, HERC2P2, ZMYM2, ANKRD17, EPC2, SPAG9, MON2, TJP1, UBP1, WDR26, NR2C2, RALGAPB, CPLANE1, MYO1B, DNAAF9, BLTP1, SREK1,
CREBZF, DMTF1, TANC1, MIB1, PCM1, DOP1A, NSD1, CD46, TTC3, SCARB2, HECTD2, TMTC2, LRP6, TSC1, CDC42BPA, SMG1, FBXO11, SP1, DOCK1, HECTD4, IL6ST, CRYBG3, MKLN1, RB1CC1, EDEM3,
SMARCAD1, CHD9, MLLT10, KIAA0232, ZNF609, PSMD10P1, RNF213, APPBP2, ZBED6, CDK13, SETD5, PRRG1, AP000769.1, SCAF8, TAS2R3, TRIP12, RNF169, AFF1, AHSA2P, FBXW2, ZC3H12C, ATOSA, ARHGEF12, SPTBN1, MYSM1,
FMNL2, SUCO, ZNF248, VPS54, HP1BP3, USP24, TRPC1, CEMIP2, CLOCK, SP3, RAB11FIP1P1, SF3B1, RP11-84O12.2, TAS2R20, RBM12B, FEM1B, ZFYVE9, BLTP2, PAXBP1, HNRNPH1, SMC5, FAT1, PRDX3P4, PTAR1, USP53,
CCDC14, C5orf24, VEZT, RP3-455J7.3, GOLGA4, RP4-654H19.2, CEP95, SMAD4, PTPRG, RAPH1, ZNF518A, PREPL, FGD6, SETX, RIC1, ZNF507, PTPRM, TBCEL, USP40, ACACA, CHD2, DMXL2, FNBP1L, HNRNPA3P4, SPECC1L,
NACAD, ZNF436, PIP4K2B, PKD2, KANSL1, DICER1, ZNF740, USP47, POGK, C2CD5, FAR1, RPS7P14, TXLNGY, KHNYN, ZMYND11, LIFR, PKN2, NBEA, PAFAH1B1, TNKS, ZBTB40, RAVER2, KLC1, RP11-613F7.1, RPL6P7,
KITLG, VMP1, RPL37P2, AC004022.8, CLASP2, CTNNB1, HNRNPA3P12, MED23, TMEM87B, SOS1, ENTPD4, SYNE2, ZNF112, ZNF75D, ARPC3P1, SMAD5, CPEB2, PRP4K, RP3-406A7.3, YTHDC1, YAP1, ACIN1, TNKS2, RBM12, CHD8,
ZFP62, HUWE1, ASH1L, TUBBP1, ADAMTS10, HS2ST1, MACF1, MIER3, ZDHHC21, DPY19L4, FNIP1, ZBTB5, ZNF300, STRN, TM9SF3, GALNT4, C1RL, MAP4K3, MARCKSL1P1, SMARCA5, DESI2, ZNF514, FRS2, NUCKS1P1, NEO1,
TP53BP1, GUCY1A2, TNRC6A, RBFOX2, AP1G1, RBAK, ZNF780B, TAS2R19, COL4A5, USP9Y, PCNX1, ARHGAP21, CTNND1, TRAPPC11, MARF1, AXIN2, PPP1R9A, ARHGEF11, ZNF84, TCAF1, ZNF532, MZF1, DDX6, NBR1, ALS2,
TPR, DDX3X, CARNS1, RP11-219A15.1, BMPR2, KIAA0753, FAN1, ROCK2, APP, TMEM131, UBE2E1, RP11-112N23.1, SPIN3, PDE8B, MAGI3, RAB11FIP2, SPTAN1, PDCD6IP, KIF13A, ZBTB41, TARBP1, PJA2, RAI14, MTR, LUC7L3
